# Multiple endocrine neoplasia type 1

Organism: Homo sapiens
Source: Enrichr library Rare Diseases AutoRIF ARCHS4 Predictions
Set type: genes associated with a disease
Resource: https://amp.pharm.mssm.edu/geneshot/

Genes (200):
AKT1, RAD23B, NONO, DDX54, MLEC, ESPL1, CNOT3, CLTC, KIFC1, TAF15, SMARCD2, PES1, NOC2L, FLII, SPINDOC, DNM2, ACTN4, CCDC71, HDAC1, NSD2, CAD, ZDHHC5, RANGAP1, DHX37, TCF3,
TRIM28, ANAPC2, MCM3AP, SLC39A7, SND1, REXO1, EIF3C, RAB35, MOGS, INTS1, SLC7A1, U2AF2, UBE3C, MTA2, SCAF1, SEPTIN9, UBTF, ATXN2L, MCM2, PRPF8, POLD1, HUWE1, USP5, NACC1, RPTOR,
E2F1, LRPPRC, DAZAP1, NUP153, APH1A, SRCAP, PRKDC, SZRD1, FOXM1, UBA1, SPAG5, ZNF598, SURF4, SMG5, USP19, EIF4G1, KPNB1, AKT1S1, HCFC1, PPP6R1, HDLBP, LRRC59, MGAT4B, CLUH, ILF3,
VARS1, NCAPG2, STRN4, ALYREF, HNRNPUL1, SENP3, VCP, CPSF7, HIRA, SMARCD1, TRAF7, PRRC2A, GATAD2A, SNRNP200, MYBBP1A, BLTP2, KLF16, YBX1, MYBL2, EIF4H, CHERP, HNRNPU, SREBF2, PCNX3, XAB2,
BAG6, PIP5K1A, ARHGAP11A, FUS, CDK2, NOP9, ANKRD52, NSUN2, SRRT, GANAB, EIF3B, CMTR1, ZC3H7B, STIP1, ZFP91, H2AX, MCM4, AP3D1, ATAD3A, MEPCE, KHSRP, HDGF, LMNB1, ICMT, SLC4A2,
CARM1, DHX9, ZNF664, ERF, SART1, IRAK1, EEF2, SMPD4, FAM120A, HTT, TAOK2, PSMD3, NELFB, LMNB2, ETF1, FUBP3, UBR4, HMGXB3, RCC2, UPF1, DIDO1, POLR2A, MAZ, AHCY, NCAPD2,
GTF3C1, LONP1, SEC61A1, TRIP12, ABL1, ABCC1, GCN1, CCAR2, CENPB, FBXL19, TFDP1, UBP1, CHD4, HYOU1, KDM5C, RACGAP1, LARP1, NPLOC4, TPX2, DDB1, CNOT1, SF3B3, WDR5, SSRP1, CALR,
HNRNPUL2-BSCL2, INPPL1, SUPT6H, ACIN1, PRKCSH, INCENP, PTPN11, NCAPD3, TRRAP, PHRF1, ACLY, SEC16A, RNF40, RAVER1, POM121, HNRNPL, PTBP1, NUP205, NUP188, PRPF19, DCAF15, PKM, IPO7, SCRIB, HNRNPAB
